Organism: Homo sapiens
Source: miEAA, NPInter mature

microRNAs (6):
hsa-miR-193b-3p, hsa-miR-34a-3p, hsa-miR-34c-5p, hsa-miR-449a, hsa-miR-449b-3p, hsa-miR-941

microRNA set: ARMC7
